# insulin receptor binding

Organism: Canis lupus familiaris
Source: Gene Ontology annotations
Aspect: molecular function
Evidence codes: IBA biological aspect of ancestor; IEA electronic annotation

Binding to an insulin receptor.

Genes annotated directly (3):
- INS (insulin): enables, IBA; IEA
- A0A8I3NIC9: enables, IBA
- GRB10 (growth factor receptor bound protein 10): enables, IBA; IEA

Genes annotated directly: enables, IEA (6):
- CCDC88A (coiled-coil domain containing 88A)
- IRS1 (insulin receptor substrate 1)
- IRS2 (insulin receptor substrate 2)
- IRS4 (insulin receptor substrate 4)
- LMBRD1 (LMBR1 domain containing 1)
- SNX4 (sorting nexin 4)

Identifier: GO:0005158
Parent terms: is a signaling receptor binding
